Gene set: SUMOylation R-HSA-2990846
Species: Homo sapiens
Database: Enrichr library Reactome 2022
Set type: genes taking part in a curated pathway
Resource: https://reactome.org/download-data

Genes (174):
NCOA1, NR1H2, TFAP2C, NCOR2, NUP50, HDAC7, PIAS3, COMMD3-BMI1, NPM1, PPARG, RNF168, RWDD3, NFKBIA, NOP58, DNMT1, HERC2, PIAS4, CTBP1, DNMT3B, SMC1A, SMC5, SUMO1, NUP205, RARA, POLR1A,
CETN2, AREG, DDX17, NUP62, BRCA1, TOP2A, NUP188, AAAS, INCENP, PHC2, CASP8AP2, RXRA, NUP37, SIN3A, PCNA, AURKB, RING1, HIPK2, NR1H4, TOP2B, RNASE7, UBA2, TDG, SATB1, SEH1L,
MDC1, UHRF2, RELA, SCMH1, XRCC4, FOXL2, DAXX, NR5A2, SENP2, HIC1, IKBKE, HDAC2, MDM2, ZNF350, SENP1, TRIM28, TP53, WRN, MITF, SP100, MTA1, POM121C, ESR1, NUP88, NUP58,
XPC, STAG2, EP300, NUP93, SMC6, SEC13, TOPORS, CDCA8, PML, ING3, PMEPA1, PGR, TFAP2A, NR5A1, TOP1, L3MBTL2, RNF2, NUP43, SUZ12, NR1H3, RORA, TRIM27, RANGAP1, SUMO2, NCOA2,
NUP54, NR4A2, TPR, DDX5, HDAC1, VDR, UBE2I, MBD1, THRA, BLM, NR3C2, NFKB2, SP3, DNMT3A, SATB2, VHL, CBX2, ZBTB35, NUP210, HNRNPK, CHD3, RAD21, NSMCE3, NR1I2, PCGF2,
PARK7, H4C15, HNRNPC, NUP107, MRTFA, NSMCE1, NUP42, SAFB, CBX5, NDC1, PHC3, NUP85, HDAC4, SENP5, NR2C1, CBX4, CDKN2A, CBX8, PHC1, SMC3, PARP1, NRIP1, NUP155, NSMCE4A, NR3C1,
BIRC5, PPARA, CREBBP, TFAP2B, THRB, RANBP2, NUP160, RAD52, NSMCE2, PIAS2, PPARGC1A, SAE1, NUP214, EID3, AURKA, IKBKG, POM121, ZBED1, NUP133, PIAS1, NUP98, NUP153, TP53BP1, NUP35
